Organism: Schizosaccharomyces pombe
Source: PomBase single-locus phenotype annotations

Genes whose perturbation gives this phenotype (2):
- pcn1 (DNA polymerase delta processivity factor): pcn1-K164R (amino_acid_mutation, Not assayed or wild type, reporter gene assay) PMID:20453833
- rhp18 (postreplication repair E3 ubiquitin-protein ligase): rhp18delta (deletion, reporter gene assay) PMID:20453833

Phenotype: abolished error-prone translesion synthesis of pyrimidine-pyrimidone 6-4 photoproducts
A cell phenotype observed in the vegetative growth phase of the life cycle in which the repair of pyrimidine-pyrimidone 6-4 photoproducts by error-prone translesion synthesis does not occur.
Identifier: FYPO:0005332
Synonyms: abolished error-prone translesion synthesis across TT-(6-4); abolished error-prone translesion synthesis of pyrimidine-pyrimidone 6-4 photoproducts during vegetative growth; error-prone translesion synthesis of pyrimidine-pyrimidone 6-4 photoproducts abolished
Parent terms: is a abnormal error-prone translesion synthesis
